Gene set: NCIH526
Species: Homo sapiens
Database: Harmonizome dataset CCLE Cell Line Gene Mutation Profiles
Description: Human small cell lung cancer cell line; established from a 55 years old caucasian male. (BRENDA Tissue and Enzyme Source Ontology, BTO_0005366)
Set type: cell line
Association: gene-cell line associations by mutation of gene in cell line
Measurement: gene mutation by hybrid capture sequencing

Genes (97):
- AAK1 (AP2 associated kinase 1)
- ADAM17 (ADAM metallopeptidase domain 17)
- ADAM28 (ADAM metallopeptidase domain 28)
- ADAMTS20 (ADAM metallopeptidase with thrombospondin type 1 motif 20)
- ADARB2 (adenosine deaminase RNA specific B2 (inactive))
- ADGRG4 (adhesion G protein-coupled receptor G4)
- AGAP2 (ArfGAP with GTPase domain, ankyrin repeat and PH domain 2)
- AIFM3 (AIF family member 3)
- AKAP12 (A-kinase anchoring protein 12)
- AKAP6 (A-kinase anchoring protein 6)
- AKAP9 (A-kinase anchoring protein 9)
- ALPK2 (alpha kinase 2)
- ALPK3 (alpha kinase 3)
- AR (androgen receptor)
- ATRX (ATRX chromatin remodeler)
- BICRA (BRD4 interacting chromatin remodeling complex associated protein)
- CDK11B (cyclin dependent kinase 11B)
- CDKL4 (cyclin dependent kinase like 4)
- CEP43 (centrosomal protein 43)
- CLTCL1 (clathrin heavy chain like 1)
- CNTN6 (contactin 6)
- CRYBG1 (crystallin beta-gamma domain containing 1)
- CSMD3 (CUB and Sushi multiple domains 3)
- CYP27B1 (cytochrome P450 family 27 subfamily B member 1)
- DDR1 (discoidin domain receptor tyrosine kinase 1)
- DST (dystonin)
- EPHA3 (EPH receptor A3)
- EPHA5 (EPH receptor A5)
- ERBB3 (erb-b2 receptor tyrosine kinase 3)
- ERBB4 (erb-b2 receptor tyrosine kinase 4)
- ETV1 (ETS variant transcription factor 1)
- FLI1 (Fli-1 proto-oncogene, ETS transcription factor)
- FLT4 (fms related receptor tyrosine kinase 4)
- GHR (growth hormone receptor)
- GNAS (GNAS complex locus)
- GPR141 (G protein-coupled receptor 141)
- GRIA3 (glutamate ionotropic receptor AMPA type subunit 3)
- GUCY2C (guanylate cyclase 2C)
- HDAC2 (histone deacetylase 2)
- HEPH (hephaestin)
- HIF1A (hypoxia inducible factor 1 subunit alpha)
- ILK (integrin linked kinase)
- ITPR1 (inositol 1,4,5-trisphosphate receptor type 1)
- ITPR2 (inositol 1,4,5-trisphosphate receptor type 2)
- KMT2C (lysine methyltransferase 2C)
- LAMA1 (laminin subunit alpha 1)
- LRP6 (LDL receptor related protein 6)
- MAML2 (mastermind like transcriptional coactivator 2)
- MAML3 (mastermind like transcriptional coactivator 3)
- MAP3K14 (mitogen-activated protein kinase kinase kinase 14)
- MAP3K19 (mitogen-activated protein kinase kinase kinase 19)
- MAPKAPK3 (MAPK activated protein kinase 3)
- MARK1 (microtubule affinity regulating kinase 1)
- MECOM (MDS1 and EVI1 complex locus)
- MSH3 (mutS homolog 3)
- MYH1 (myosin heavy chain 1)
- MYO18B (myosin XVIIIB)
- NACA (nascent polypeptide associated complex subunit alpha)
- NAV3 (neuron navigator 3)
- NCAM1 (neural cell adhesion molecule 1)
- NEK3 (NIMA related kinase 3)
- NFATC1 (nuclear factor of activated T cells 1)
- NFIA (nuclear factor I A)
- NOVA1 (NOVA alternative splicing regulator 1)
- NPR1 (natriuretic peptide receptor 1)
- NR1H2 (nuclear receptor subfamily 1 group H member 2)
- NSD3 (nuclear receptor binding SET domain protein 3)
- NUP133 (nucleoporin 133)
- NUP214 (nucleoporin 214)
- PAK3 (p21 (RAC1) activated kinase 3)
- PDE4DIP (phosphodiesterase 4D interacting protein)
- PDGFA (platelet derived growth factor subunit A)
- PGR (progesterone receptor)
- PIK3C2G (phosphatidylinositol-4-phosphate 3-kinase catalytic subunit type 2 gamma)
- PIK3CG (phosphatidylinositol-4,5-bisphosphate 3-kinase catalytic subunit gamma)
- PPARGC1A (PPARG coactivator 1 alpha)
- PRKDC (protein kinase, DNA-activated, catalytic subunit)
- RAD21 (RAD21 cohesin complex component)
- RECQL4 (RecQ like helicase 4)
- ROS1 (ROS proto-oncogene 1, receptor tyrosine kinase)
- SACS (sacsin molecular chaperone)
- STK31 (serine/threonine kinase 31)
- TMEM123 (transmembrane protein 123)
- TNNI3K (TNNI3 interacting kinase)
- TNRC6B (trinucleotide repeat containing adaptor 6B)
- TOP1 (DNA topoisomerase I)
- TP53 (tumor protein p53)
- TP53BP1 (tumor protein p53 binding protein 1)
- TP63 (tumor protein p63)
- TRIO (trio Rho guanine nucleotide exchange factor)
- TRPS1 (transcriptional repressor GATA binding 1)
- TTK (TTK protein kinase)
- TTN (titin)
- TXK (TXK tyrosine kinase)
- VEGFC (vascular endothelial growth factor C)
- VPS13B (vacuolar protein sorting 13 homolog B)
- WLS (Wnt ligand secretion mediator)
